microRNA set: NONHSAG003414
Species: Homo sapiens
Database: miEAA, NPInter mature

microRNAs (18):
hsa-miR-106a-3p hsa-miR-106b-3p hsa-miR-185-3p hsa-miR-200b-5p hsa-miR-200c-3p hsa-miR-20b-3p hsa-miR-335-3p hsa-miR-369-3p hsa-miR-374a-3p hsa-miR-374b-3p hsa-miR-374c-5p hsa-miR-376c-3p hsa-miR-429 hsa-miR-4644 hsa-miR-519d-3p hsa-miR-526b-3p hsa-miR-655-3p hsa-miR-93-3p
